Gene list: DNA-templated transcription initiation
Species: Homo sapiens
Database: Harmonizome dataset GO Biological Process Annotations 2025
Link: http://amigo.geneontology.org/amigo/term/GO:0006352
Set type: biological process
Association: gene-biological process associations from curated gene annotations
Measurement: association by literature curation

Genes (63):
- TAF1C (TATA-box binding protein associated factor, RNA polymerase I subunit C)
- GTF2H2 (general transcription factor IIH subunit 2)
- CRCP (CGRP receptor component)
- ELOB (elongin B)
- GTF3C1 (general transcription factor IIIC subunit 1)
- GTF2E1 (general transcription factor IIE subunit 1)
- GTF2F1 (general transcription factor IIF subunit 1)
- POLRMT (RNA polymerase mitochondrial)
- TAF8 (TATA-box binding protein associated factor 8)
- TAF7 (TATA-box binding protein associated factor 7)
- MNAT1 (MNAT1 component of CDK activating kinase)
- TAF12 (TATA-box binding protein associated factor 12)
- TAF2 (TATA-box binding protein associated factor 2)
- NAT14 (N-acetyltransferase 14 (putative))
- TBPL1 (TATA-box binding protein like 1)
- RRN3 (RNA polymerase I transcription factor RRN3)
- TAF4 (TATA-box binding protein associated factor 4)
- MED17 (mediator complex subunit 17)
- GTF2H1 (general transcription factor IIH subunit 1)
- CCNH (cyclin H)
- UBTF (upstream binding transcription factor)
- CDK7 (cyclin dependent kinase 7)
- ELOA (elongin A)
- ELOC (elongin C)
- POLR2I (RNA polymerase II subunit I)
- TBP (TATA-box binding protein)
- MED27 (mediator complex subunit 27)
- GTF2E2 (general transcription factor IIE subunit 2)
- RSF1 (remodeling and spacing factor 1)
- MAZ (MYC associated zinc finger protein)
- TFAM (transcription factor A, mitochondrial)
- POLR1E (RNA polymerase I subunit E)
- TAF1 (TATA-box binding protein associated factor 1)
- TAF6 (TATA-box binding protein associated factor 6)
- BRF1 (BRF1 general transcription factor IIIB subunit)
- SMARCA5 (SNF2 related chromatin remodeling ATPase 5)
- MED23 (mediator complex subunit 23)
- GTF2F2 (general transcription factor IIF subunit 2)
- PAAF1 (proteasomal ATPase associated factor 1)
- TBPL2 (TATA-box binding protein like 2)
- POLR2G (RNA polymerase II subunit G)
- TFB1M (transcription factor B1, mitochondrial)
- TAF11 (TATA-box binding protein associated factor 11)
- POLR1G (RNA polymerase I subunit G)
- MED26 (mediator complex subunit 26)
- CAVIN1 (caveolae associated protein 1)
- TFB2M (transcription factor B2, mitochondrial)
- E2F3 (E2F transcription factor 3)
- NCOA6 (nuclear receptor coactivator 6)
- POLR3H (RNA polymerase III subunit H)
- MED7 (mediator complex subunit 7)
- ERCC2 (ERCC excision repair 2, TFIIH core complex helicase subunit)
- GTF2B (general transcription factor IIB)
- CDK9 (cyclin dependent kinase 9)
- PPARGC1A (PPARG coactivator 1 alpha)
- ERCC3 (ERCC excision repair 3, TFIIH core complex helicase subunit)
- E2F2 (E2F transcription factor 2)
- TAF4B (TATA-box binding protein associated factor 4b)
- POLR2D (RNA polymerase II subunit D)
- TAF10 (TATA-box binding protein associated factor 10)
- TAF13 (TATA-box binding protein associated factor 13)
- GTF2A2 (general transcription factor IIA subunit 2)
- TAF5 (TATA-box binding protein associated factor 5)
